insulin catabolic process
Gallus gallus, Gene Ontology annotations

The chemical reactions and pathways resulting in the breakdown of insulin.

Identifier: GO:1901143
Synonyms: insulin breakdown; insulin catabolism; insulin degradation
Parent terms: is a protein catabolic process; is a insulin metabolic process
Aspect: biological process
Evidence codes: IBA biological aspect of ancestor; IEA electronic annotation

Genes annotated directly (3):
- CELA2A (chymotrypsin like elastase family member 2A): involved in, IBA
- IDE (insulin degrading enzyme): involved in, IBA; IEA
- CTSD (cathepsin D): involved in, IEA
